# aldehyde dehydrogenase (NAD+) activity

Organism: Rattus norvegicus
Source: Gene Ontology annotations
Aspect: molecular function
Evidence codes: EXP inferred from experiment; IBA biological aspect of ancestor; IDA direct assay; IEA electronic annotation; IMP mutant phenotype; ISO sequence orthology; ISS sequence or structural similarity

Catalysis of the reaction: an aldehyde + H2O + NAD+ = a carboxylate + 2 H+ + NADH.

Genes annotated directly (16):
- Aldh16a1 (aldehyde dehydrogenase 16 family, member A1): enables, IBA
- Aldh1a1 (aldehyde dehydrogenase 1 family, member A1): enables, IDA PMID:10998257; IMP PMID:15623782; EXP PMID:7832787; IEA; 1 more
- Aldh1a2 (aldehyde dehydrogenase 1 family, member A2): enables, IBA; IEA
- Aldh1a3 (aldehyde dehydrogenase 1 family, member A3): enables, IBA; IEA; ISO
- Aldh1a7 (aldehyde dehydrogenase family 1, subfamily A7): enables, IDA PMID:10998257; IEA
- Aldh1b1 (aldehyde dehydrogenase 1 family, member B1): enables, IEA; IBA; ISO
- Aldh1l2 (aldehyde dehydrogenase 1 family, member L2): enables, IBA
- Aldh2 (aldehyde dehydrogenase 2 family member): enables, IMP PMID:18787169; IDA (has input propanal) PMID:1898068; IDA PMID:4149764; IEA; 2 more
- Aldh3a1 (aldehyde dehydrogenase 3 family, member A1): enables, ISS; IBA; IEA; ISO
- Aldh3a2 (aldehyde dehydrogenase 3 family, member A2): enables, IEA; ISS; IBA; ISO
- Aldh3b1 (aldehyde dehydrogenase 3 family, member B1): enables, IBA; IEA; ISO
- Aldh3b2 (aldehyde dehydrogenase 3 family, member B2): enables, IBA; IEA
- Aldh3b3 (aldehyde dehydrogenase 3 family, member B3): enables, ISO
- Aldh4a1 (aldehyde dehydrogenase 4 family, member A1): enables, ISO
- Aldh7a1 (aldehyde dehydrogenase 7 family, member A1): enables, IEA; ISS; ISO
- Aldh9a1 (aldehyde dehydrogenase 9 family, member A1): enables, IDA PMID:10702312; IDA PMID:1799975; IEA; ISO

Genes annotated directly: enables, IBA; ISO (4):
- Aldh3b2l1 (aldehyde dehydrogenase 3 family, member B2 like 1)
- Aldh1l1 (aldehyde dehydrogenase 1 family, member L1)
- Aldh3b2-ps1 (aldehyde dehydrogenase 3 family, member B2, pseudogene 1)
- Aldh3b3l-ps1 (aldehyde dehydrogenase 3 family, member B3-like, pseudogene 1)

Further genes annotated to more specific terms (10):
Adh4, Adh5, Akr1b1, Akr1b10, Akr1b15, Akr1c3, Aldh5a1, Aldh8a1, Dhrs4, Hsd17b13

Identifier: GO:0004029
Parent terms: is a aldehyde dehydrogenase [NAD(P)+] activity
Child terms with annotated genes: retinal dehydrogenase (NAD+) activity (12); L-glutamate gamma-semialdehyde dehydrogenase (NAD+) activity (1); succinate-semialdehyde dehydrogenase (NAD+) activity (2); betaine-aldehyde dehydrogenase (NAD+) activity (1); phenylacetaldehyde dehydrogenase (NAD+) activity (1); formaldehyde dehydrogenase (NAD+) activity (3); benzaldehyde dehydrogenase (NAD+) activity (6); aminobutyraldehyde dehydrogenase (NAD+) activity (3); aminomuconate-semialdehyde dehydrogenase (NAD+) activity (1); 4-trimethylammoniobutyraldehyde dehydrogenase (NAD+) activity (1); fatty aldehyde dehydrogenase (NAD+) activity (10); 3-deoxyglucosone dehydrogenase (NAD+) activity (1); farnesal dehydrogenase (NAD+) activity (1); acetaldehyde dehydrogenase (NAD+) activity (4)
